Organism: Homo sapiens
Source: Harmonizome dataset PFOCR Pathway Figure Associations 2024
Set type: pathway
Association: protein-pathway associations extracted from figures in published literature
Measurement: association by literature curation

Genes (9):
TNF CALR IFNG AFP CANX CTSB TAPBP CUTA CD4

Gene list: PMC10380440__F3
Sexual Dimorphism of Skeletal Muscle in a Mouse Model of Breast Cancer: A Functional and Molecular Analysis (Pathway Figure Optical Character Recognition, )
Study: PMC10380440
Link: https://pfocr.wikipathways.org/figures/PMC10380440__F3.html
